# transcription from RNA polymerase II promoter (GO:0006366)

Organism: Caenorhabditis elegans
Source: WormEnrichr library GO Biological Process AutoRIF Predicted zscore
Set type: genes predicted for the term from their co-expression with genes already linked to it

Genes (200):
aat-3, aex-3, afd-1, ain-2, ajm-1, alg-1, alg-2, alr-1, apa-2, arrd-4, atg-2, B0228.6, baz-2, bet-1, bet-2, bug-1, C05A9.2, C06B8.7, C14A11.2, C16H3.3, C24A8.6, C33D9.5, C52B9.8, cam-1, cbp-1,
cdc-25.2, cdh-4, ced-11, ceh-20, ceh-27, cfi-1, chd-3, chd-7, che-3, cht-1, citk-1, cls-3, cnt-2, coh-1, crb-1, ctbp-1, daf-1, daf-19, daf-3, ddr-1, ddr-2, dgn-1, din-1, dip-2, dlg-1,
dpy-21, dpy-22, dpy-27, dsh-1, dys-1, ebax-1, efn-4, egl-27, egl-30, elks-1, elt-1, epg-7, F10E7.9, F13C5.2, F26F12.3, F39C12.1, F46H5.4, F52G3.1, F53B3.5, F54C8.6, fmil-1, gei-4, gei-8, gogo-1, gpb-1,
grdn-1, grk-1, hmr-1, hpk-1, hrpr-1, hst-3.2, igcm-3, inx-3, jac-1, jmjd-3.1, K09F5.6, K10C3.4, kpc-1, lam-2, ldb-1, let-418, let-526, lin-17, lin-59, lin-66, lrch-1, lron-11, M02E1.1, mab-20, madd-2,
magi-1, mec-8, mig-10, mig-15, mig-38, miz-1, myrf-2, ncam-1, ncx-3, nhl-3, nhr-25, nlr-1, nrx-1, nsy-1, nurf-1, olrn-1, pbrm-1, pha-4, pis-1, pkn-1, plx-1, plx-2, pop-1, pqn-15, pqn-41,
pqn-65, pqn-80, pqn-87, ptp-1, ptp-3, ptrn-1, pxd-1, R04E5.8, rga-9, rgs-6, rho-1, rig-1, sam-10, sax-3, scd-1, sdc-3, sdn-1, sea-2, set-16, set-19, set-26, shn-1, slo-1, sma-9, sop-2,
sor-1, spat-3, spc-1, src-1, ssl-1, sup-26, sup-37, swsn-4, swsn-7, syd-1, syd-2, syg-1, syg-2, T09B4.5, tag-278, tam-1, ten-1, tln-1, toe-4, tol-1, ttx-1, twk-2, unc-10, unc-2, unc-33,
unc-34, unc-44, unc-51, unc-70, unc-73, unc-84, vab-1, vab-15, vab-3, W03G11.4, W06H8.6, wdfy-3, wnk-1, Y39G10AR.11, Y43F8C.3, Y49A10A.2, Y54G2A.26, Y64G10A.7, Y75B8A.6, zag-1, zfh-2, zfp-1, ZK287.1, zoo-1, ztf-6
